Set: CHD1 (part 2 of 4)
Species: Homo sapiens
Database: Harmonizome dataset ENCODE Transcription Factor Targets
Description: chromodomain helicase DNA binding protein 1. The CHD family of proteins is characterized by the presence of chromo (chromatin organization modifier) domains and SNF2-related helicase/ATPase domains. CHD genes alter gene expression possibly by modification of chromatin structure thus altering access of the transcriptional apparatus to its chromosomal DNA template. [provided by RefSeq, Jul 2008] (NCBI Entrez Gene Database, 1105)
Link: http://www.ncbi.nlm.nih.gov/gene/1105
Set type: transcription factor
Association: target gene-transcription factor associations by binding of transcription factor near transcription start site of gene
Measurement: transcription factor DNA-binding by ChIP-seq

Genes, continued:
CNGA4 CNIH1 CNIH2 CNIH3 CNIH4 CNKSR2 CNKSR3 CNMD CNN1 CNN2 CNN3 CNNM1 CNNM2 CNNM3 CNNM4 CNOT1 CNOT10 CNOT11 CNOT2 CNOT3 CNOT4 CNOT6 CNOT6L CNOT7 CNOT8
CNP CNPPD1 CNPY1 CNPY2 CNPY3 CNPY4 CNR1 CNR2 CNRIP1 CNST CNTD1 CNTF CNTLN CNTN1 CNTN2 CNTN4 CNTN5 CNTNAP1 CNTNAP2 CNTNAP3B CNTNAP5 CNTRL CNTROB COA1 COA3
COA4 COA5 COA6 COA7 COA8 COASY COBL COBLL1 COCH COG1 COG2 COG3 COG4 COG5 COG6 COG7 COG8 COIL COL11A1 COL12A1 COL13A1 COL14A1 COL15A1 COL16A1 COL18A1
COL19A1 COL1A1 COL1A2 COL21A1 COL22A1 COL23A1 COL24A1 COL25A1 COL26A1 COL27A1 COL2A1 COL4A1 COL4A2 COL4A3 COL4A4 COL4A5 COL4A6 COL5A1 COL5A2 COL5A3 COL6A1 COL6A2 COL6A3 COL6A4P1 COL6A5
COL7A1 COL8A1 COL8A2 COL9A2 COL9A3 COLCA1 COLEC11 COLEC12 COLGALT1 COLGALT2 COLQ COMMD1 COMMD10 COMMD2 COMMD3 COMMD3-BMI1 COMMD4 COMMD5 COMMD6 COMMD7 COMMD8 COMMD9 COMP COMT COMTD1
COPA COPB1 COPB2 COPE COPG1 COPG2 COPRS COPS2 COPS3 COPS4 COPS5 COPS6 COPS7A COPS7B COPS8 COPS9 COPZ1 COPZ2 COQ10A COQ10B COQ2 COQ3 COQ4 COQ5 COQ6
COQ7 COQ8A COQ8B COQ9 CORIN CORO1A CORO1B CORO1C CORO2A CORO2B CORO6 CORO7 CORO7-PAM16 CORT COTL1 COX10 COX11 COX14 COX15 COX16 COX17 COX18 COX19 COX20 COX4I1
COX5A COX5B COX6A1 COX6B1 COX6B2 COX6C COX7A2 COX7A2L COX7B COX7C COX8A COXFA4 COXFA4L2 COXFA4L3 CP CPA4 CPA5 CPAMD8 CPAP CPB2 CPD CPE CPEB1 CPEB2 CPEB3
CPEB4 CPED1 CPLANE1 CPLX1 CPLX2 CPLX3 CPN2 CPNE1 CPNE2 CPNE3 CPNE4 CPNE5 CPNE6 CPNE7 CPNE8 CPNE9 CPOX CPPED1 CPQ CPS1 CPSF1 CPSF2 CPSF3 CPSF4 CPSF4L
CPSF6 CPSF7 CPT1A CPT1B CPT1C CPT2 CPTP CPVL CPXM1 CPXM2 CPZ CR1 CR1L CR2 CRABP1 CRABP2 CRACDL CRACR2A CRACR2B CRADD CRAMP1 CRAT CRB2 CRB3 CRBN
CRCP CREB1 CREB3 CREB3L1 CREB3L2 CREB3L4 CREB5 CREBBP CREBL2 CREBRF CREBZF CREG1 CREG2 CRELD1 CRELD2 CREM CRH CRHBP CRHR2 CRIM1 CRIP1 CRIP2 CRIP3 CRIPT CRISP3
CRISPLD1 CRISPLD2 CRK CRKL CRLF1 CRLF2 CRLF3 CRLS1 CRMP1 CRNDE CROCC CROCCP2 CROCCP3 CROT CRPPA CRTAC1 CRTAP CRTC1 CRTC2 CRTC3 CRX CRY1 CRY2 CRYAA CRYAB
CRYBB1 CRYBB2P1 CRYBG1 CRYGA CRYGD CRYGN CRYGS CRYL1 CRYM CRYZ CRYZL1 CS CSAD CSAG1 CSDC2 CSDE1 CSE1L CSF1 CSF1R CSF2 CSF2RA CSF2RB CSF2RBP1 CSF3 CSGALNACT1
CSGALNACT2 CSHL1 CSK CSKMT CSMD1 CSMD2 CSMD3 CSNK1A1 CSNK1A1L CSNK1A1P1 CSNK1D CSNK1E CSNK1G1 CSNK1G2 CSNK1G3 CSNK2A1 CSNK2A2 CSPG4 CSPG5 CSPP1 CSRNP1 CSRNP2 CSRNP3 CSRP1 CSRP2
CST11 CST3 CST6 CST9 CST9L CSTA CSTB CSTF1 CSTF2 CSTF2T CSTF3 CSTPP1 CT45A6 CT55 CT62 CT83 CTAGE1 CTAGE10P CTAGE7P CTBP1 CTBP1-DT CTBP2 CTBS CTC1 CTCF
CTCFL CTDNEP1 CTDP1 CTDSP1 CTDSP2 CTDSPL CTDSPL2 CTF1 CTH CTHRC1 CTIF CTLA4 CTNNA1 CTNNA2 CTNNA3 CTNNAL1 CTNNB1 CTNNBIP1 CTNNBL1 CTNND1 CTNND2 CTNS CTPS1 CTPS2 CTR9
CTRC CTRL CTSA CTSB CTSC CTSD CTSE CTSF CTSH CTSK CTSL CTSL3P CTSO CTSS CTSV CTSW CTSZ CTTN CTTNBP2 CTTNBP2NL CTU1 CTU2 CTXN1 CTXN2 CTXN3
CUEDC1 CUEDC2 CUL1 CUL2 CUL3 CUL4A CUL4B CUL5 CUL7 CUL9 CUTA CUTC CUX1 CUX2 CUZD1 CWC15 CWC22 CWC25 CWC27 CWF19L1 CWF19L2 CWH43 CX3CR1 CXADR CXCL1
CXCL12 CXCL13 CXCL14 CXCL16 CXCL17 CXCL2 CXCL3 CXCL5 CXCL6 CXCL8 CXCR2 CXCR3 CXCR4 CXCR5 CXCR6 CXorf38 CXorf58 CXorf65 CXXC1 CXXC1P1 CXXC4 CXXC5 CYB561 CYB561A3 CYB561D1
CYB561D2 CYB5A CYB5B CYB5D1 CYB5D2 CYB5R1 CYB5R2 CYB5R3 CYB5R4 CYB5R5 CYBA CYBB CYBC1 CYBRD1 CYC1 CYCS CYFIP1 CYFIP2 CYGB CYLD CYP11A1 CYP1A1 CYP1A2 CYP1B1 CYP1B1-AS1
CYP20A1 CYP24A1 CYP26A1 CYP26B1 CYP27A1 CYP27B1 CYP2A13 CYP2G1P CYP2J2 CYP2R1 CYP2S1 CYP2U1 CYP39A1 CYP3A4 CYP3A43 CYP3A5 CYP46A1 CYP4B1 CYP4F24P CYP4F3 CYP4F8 CYP4V2 CYP4X1 CYP51A1 CYP7A1
CYP7B1 CYP8B1 CYREN CYRIA CYRIB CYS1 CYSLTR1 CYSRT1 CYSTM1 CYTH1 CYTH2 CYTH3 CYTH4 CYTIP CYTL1 CYTOR CYYR1 CZIB D21S2088E D2HGDH DAAM1 DAAM2 DAB2 DAB2IP DACH1
DACH2 DACT1 DACT2 DACT3 DAD1 DAG1 DAGLB DALRD3 DANCR DAND5 DAO DAOA DAOA-AS1 DAP DAP3 DAPK1 DAPK2 DAPK3 DAPL1 DAPP1 DARS1 DARS2 DAZAP1 DAZAP2 DBF4
DBF4B DBH DBI DBIL5P DBN1 DBNDD1 DBNDD2 DBNL DBP DBR1 DBT DBX1 DBX2 DCAF10 DCAF11 DCAF12 DCAF12L2 DCAF13 DCAF15 DCAF16 DCAF17 DCAF4 DCAF4L1 DCAF5 DCAF6
DCAF7 DCAF8 DCAKD DCANP1 DCBLD1 DCBLD2 DCC DCDC1 DCDC2B DCHS1 DCHS2 DCK DCLK1 DCLK2 DCLRE1A DCLRE1B DCLRE1C DCP1A DCP1B DCP2 DCPH1 DCPS DCST1 DCST2 DCTD
DCTN1 DCTN2 DCTN4 DCTN5 DCTN6 DCTPP1 DCUN1D1 DCUN1D2 DCUN1D3 DCUN1D4 DCUN1D5 DCX DCXR DDA1 DDAH1 DDAH2 DDB1 DDB2 DDHD1 DDHD2 DDI2 DDIAS DDIT3 DDIT4 DDIT4L
DDN DDOST DDR2 DDRGK1 DDX1 DDX10 DDX11 DDX11L2 DDX12P DDX17 DDX18 DDX19A DDX19B DDX20 DDX21 DDX23 DDX24 DDX25 DDX27 DDX28 DDX31 DDX39A DDX39B DDX3X DDX3Y
DDX41 DDX42 DDX46 DDX47 DDX49 DDX5 DDX50 DDX51 DDX52 DDX53 DDX54 DDX55 DDX56 DDX59 DDX6 DDX60 DDX60L DEAF1 DECR1 DECR2 DEDD DEDD2 DEF6 DEF8 DEFA5
DEFA6 DEFB112 DEFB113 DEFB116 DEFB119 DEFB121 DEFB123 DEFB124 DEFB127 DEFB128 DEFB132 DEFB133 DEFB136 DEGS1 DEGS2 DEK DELE1 DEMA1 DENND10 DENND10P1 DENND11 DENND1A DENND1B DENND1C DENND2A
DENND2C DENND2D DENND3 DENND4A DENND4B DENND4C DENND5A DENND5B DENND6A DENND6B DENR DEPDC1 DEPDC1B DEPDC4 DEPDC5 DEPDC7 DEPP1 DEPTOR DERA DERL1 DERL2 DERL3 DES DESI1 DESI2
DET1 DEUP1 DEXI DFFA DFFB DGAT1 DGAT2 DGCR11 DGCR2 DGCR5 DGCR6 DGCR6L DGCR8 DGKA DGKD DGKE DGKG DGKH DGKI DGKQ DGLUCY DGUOK DHCR24 DHCR7 DHDDS
DHDH DHFR DHFR2 DHH DHODH DHPS DHRS1 DHRS11 DHRS12 DHRS13 DHRS2 DHRS3 DHRS4 DHRS4-AS1 DHRS4L1 DHRS7 DHRS7B DHRSX DHTKD1 DHX15 DHX29 DHX30 DHX32 DHX33 DHX34
DHX35 DHX36 DHX37 DHX38 DHX40 DHX57 DHX58 DHX8 DHX9 DIABLO DIAPH1 DIAPH2 DIAPH3 DICER1 DICER1-AS1 DIDO1 DIMT1 DIO1 DIO3 DIO3OS DIP2A DIP2B DIP2C DIPK1A DIPK1B
DIPK1C DIPK2A DIRAS1 DIRAS2 DIRAS3 DIRC3 DIS3 DIS3L DIS3L2 DISC1 DISC2 DISP1 DISP2 DIXDC1 DKC1 DKFZP434A062 DKFZP434J0226 DKFZp434L192 DKFZP586I1420 DKK1 DKK2 DKK3 DKKL1 DLAT DLD
DLEC1 DLEU1 DLEU2 DLEU2L DLEU7 DLG1 DLG2 DLG4 DLG5 DLGAP1 DLGAP3 DLGAP5 DLK1 DLK2 DLL1 DLL3 DLST DLX1 DLX2 DLX3 DLX4 DLX6 DMAC2 DMAC2L DMAP1
DMBX1 DMC1 DMKN DMRT1 DMRT2 DMRT3 DMRTA1 DMRTA2 DMRTB1 DMTF1 DMTN DMWD DMXL1 DMXL2 DNA2 DNAAF1 DNAAF11 DNAAF19 DNAAF2 DNAAF3 DNAAF4-CCPG1 DNAAF5 DNAAF8 DNAAF9 DNAH1
DNAH10 DNAH11 DNAH12 DNAH14 DNAH2 DNAH3 DNAH6 DNAH7 DNAH8 DNAH9 DNAI1 DNAI7 DNAJA1 DNAJA2 DNAJA3 DNAJA4 DNAJB1 DNAJB11 DNAJB12 DNAJB14 DNAJB2 DNAJB4 DNAJB5 DNAJB6 DNAJB7
DNAJB8 DNAJB9 DNAJC1 DNAJC10 DNAJC11 DNAJC12 DNAJC13 DNAJC14 DNAJC15 DNAJC16 DNAJC17 DNAJC18 DNAJC19 DNAJC2 DNAJC21 DNAJC22 DNAJC24 DNAJC25 DNAJC25-GNG10 DNAJC27 DNAJC27-AS1 DNAJC28 DNAJC3 DNAJC30 DNAJC4
DNAJC5 DNAJC5B DNAJC6 DNAJC7 DNAJC8 DNAJC9 DNAJC9-AS1 DNAL1 DNAL4 DNALI1 DNASE1 DNASE1L1 DNASE1L2 DNASE1L3 DNASE2 DNASE2B DNER DNHD1 DNLZ DNM1 DNM1L DNM1P35 DNM2 DNM3 DNMBP
DNMT1 DNMT3A DNMT3B DNPEP DNPH1 DNTTIP1 DNTTIP2 DOC2A DOC2B DOC2GP DOCK1 DOCK10 DOCK11 DOCK2 DOCK3 DOCK4 DOCK5 DOCK6 DOCK7 DOCK8 DOCK8-AS1 DOCK9 DOHH DOK1 DOK2
DOK3 DOK4 DOK5 DOK6 DOLK DOLPP1 DONSON DOP1A DORIP1 DOT1L DPAGT1 DPCD DPEP1 DPEP2 DPF1 DPF2 DPF3 DPH1 DPH2 DPH3 DPH5 DPH6 DPH7 DPM1 DPM2
DPM3 DPP10 DPP3 DPP4 DPP6 DPP7 DPP8 DPP9 DPPA2 DPPA4 DPPA5 DPRX DPRXP4 DPY19L1 DPY19L2 DPY19L2P2 DPY19L2P3 DPY19L2P4 DPY19L3 DPY19L4 DPY30 DPYD DPYSL2 DPYSL3 DPYSL4
DPYSL5 DQX1 DR1 DRAM1 DRAM2 DRAP1 DRAXIN DRC1 DRC10 DRC12 DRC3 DRC4 DRC7 DRC8 DRC9 DRD1 DRD2 DRD3 DRD4 DRD5 DRG1 DRG2 DRGX DRICH1 DROSHA
DRP2 DSC2 DSC3 DSCAM DSCAML1 DSCC1 DSCR4 DSCR8 DSCR9 DSE DSEL DSG1 DSG2 DSG3 DSN1 DSP DSPP DSTN DSTNP2 DSTYK DTD1 DTD2 DTL DTNA DTNB
DTNBP1 DTWD1 DTWD2 DTX1 DTX3 DTX3L DTX4 DTYMK DUOX1 DUOX2 DUOXA1 DUOXA2 DUS1L DUS2 DUS3L DUS4L DUSP1 DUSP10 DUSP11 DUSP12 DUSP13B DUSP14 DUSP15 DUSP16 DUSP18
DUSP19 DUSP2 DUSP21 DUSP22 DUSP23 DUSP26 DUSP28 DUSP3 DUSP4 DUSP5 DUSP6 DUSP7 DUSP8 DUSP9 DUT DUXA DVL1 DVL2 DVL3 DXO DYDC1 DYDC2 DYM DYNAP DYNC1H1
DYNC1I1 DYNC1I2 DYNC1LI1 DYNC1LI2 DYNC2H1 DYNC2LI1 DYNLL1 DYNLL2 DYNLRB1 DYNLRB2 DYNLT1 DYNLT3 DYRK1A DYRK1B DYRK2 DYRK3 DYSF DZANK1 DZIP1 DZIP1L DZIP3 E2F1 E2F2 E2F3 E2F4
E2F5 E2F6 E2F7 E2F8 E4F1 EAF1 EAF2 EAPP EARS2 EBAG9 EBF1 EBF2 EBF3 EBF4 EBI3 EBLN1 EBNA1BP2 EBP EBPL ECD ECE1 ECE2 ECEL1 ECEL1P2 ECH1
ECHDC1 ECHDC2 ECHDC3 ECHS1 ECI1 ECI2 ECM2 ECPAS ECRG4 ECSCR ECSIT ECT2 ECT2L EDA EDA2R EDAR EDARADD EDC3 EDC4 EDDM3A EDDM3B EDEM1 EDEM2 EDEM3 EDF1
EDIL3 EDN1 EDN2 EDN3 EDNRA EDNRB EDRF1 EEA1 EED EEF1A1 EEF1A2 EEF1AKMT1 EEF1AKMT2 EEF1AKMT3 EEF1B2 EEF1D EEF1DP3 EEF1E1 EEF1E1-BLOC1S5 EEF1G EEF2 EEF2K EEF2KMT EEFSEC EEIG1
EEIG2 EEPD1 EFCAB11 EFCAB12 EFCAB13 EFCAB14 EFCAB6 EFCAB7 EFCAB9 EFCC1 EFEMP1 EFEMP2 EFHB EFHC1 EFHC2 EFHD1 EFHD2 EFL1 EFNA1 EFNA3 EFNA4 EFNA5 EFNB1 EFNB2 EFNB3
EFR3A EFR3B EFS EFTUD2 EGF EGFEM1P EGFL6 EGFLAM EGFR EGLN2 EGLN3 EGOT EGR1 EGR2 EGR3 EGR4 EHBP1 EHBP1L1 EHD1 EHD2 EHD3 EHD4 EHF EHHADH EHMT1
EHMT2 EI24 EID1 EID2 EID2B EID3 EIF1 EIF1AD EIF1AX EIF1AY EIF1B EIF2A EIF2AK1 EIF2AK2 EIF2AK3 EIF2AK4 EIF2B1 EIF2B2 EIF2B3 EIF2B4 EIF2B5 EIF2D EIF2S1 EIF2S2 EIF2S3
EIF3A EIF3B EIF3D EIF3E EIF3F EIF3G EIF3H EIF3I EIF3IP1 EIF3J EIF3K EIF3L EIF3M EIF4A1 EIF4A2 EIF4A3 EIF4B EIF4E EIF4E1B EIF4E2 EIF4E3 EIF4EBP1 EIF4EBP2 EIF4EBP3 EIF4ENIF1
EIF4G1 EIF4G2 EIF4G3 EIF4H EIF5 EIF5A EIF5A2 EIF5B EIF6 ELAC1 ELAC2 ELANE ELAPOR1 ELAPOR2 ELAVL1 ELAVL3 ELAVL4 ELF1 ELF3 ELF4 ELF5 ELFN2 ELK1 ELK3 ELK4
ELL ELL2 ELL3 ELMO1 ELMO2 ELMOD1 ELMOD2 ELMOD3 ELN ELOF1 ELOVL1 ELOVL2 ELOVL4 ELOVL5 ELOVL6 ELOVL7 ELP1 ELP2 ELP3 ELP4 ELP5 ELP6 EMB EMBP1 EMC1
EMC10 EMC2 EMC3 EMC4 EMC6 EMC7 EMC8 EMC9 EMD EME1 EME2 EMG1 EMID1 EMILIN2 EMILIN3 EML1 EML2 EML3 EML4 EML5 EML6 EMP1 EMP2 EMP3 EMSY
EMX1 EMX2 EMX2OS EN1 ENAH ENC1 ENDOD1 ENDOG ENDOU ENDOV ENGASE ENHO ENKD1 ENKUR ENO1 ENO1-AS1 ENO2 ENO3 ENO4 ENOPH1 ENOSF1 ENOX1 ENOX2 ENPP1 ENPP2
ENPP3 ENPP4 ENPP5 ENPP7 ENSA ENTHD1 ENTPD1 ENTPD2 ENTPD3 ENTPD3-AS1 ENTPD4 ENTPD5 ENTPD6 ENTPD7 ENTPD8 ENTREP1 ENTREP2 ENTREP3 ENY2 EOGT EOLA1 EOLA2 EOMES EP300 EP400
EP400P1 EPAS1 EPB41 EPB41L1 EPB41L2 EPB41L3 EPB41L4A EPB41L4A-AS1 EPB41L4B EPB41L5 EPB42 EPC1 EPC2 EPCAM EPCIP EPCIP-AS1 EPDR1 EPG5 EPHA1 EPHA10 EPHA2 EPHA3 EPHA4 EPHA5 EPHA6
EPHA7 EPHA8 EPHB1 EPHB2 EPHB3 EPHB4 EPHB6 EPHX1 EPHX2 EPHX3 EPHX4 EPM2A EPM2AIP1 EPN1 EPN2 EPN3 EPO EPOP EPOR EPRS1 EPS15 EPS15L1 EPS8 EPS8L1 EPS8L2
EPSTI1 ERAL1 ERAP1 ERAP2 ERAS ERBB2 ERBB3 ERBB4 ERBIN ERC1 ERC2 ERC2-IT1 ERCC1 ERCC2 ERCC3 ERCC4 ERCC5 ERCC6 ERCC6L ERCC6L2 ERCC6L2-AS1 ERCC8 EREG ERF ERG
ERG28 ERGIC1 ERGIC2 ERGIC3 ERH ERI1 ERI2 ERI3 ERICH1 ERICH3 ERICH5 ERICH6 ERICH6B ERLEC1 ERLIN1 ERLIN2 ERMAP ERMARD ERMN ERMP1 ERN1 ERN2 ERO1A ERO1B ERP29
ERP44 ERRFI1 ERV3-1 ERVFRD-1 ERVK13-1 ERVMER34-1 ESAM ESCO1 ESCO2 ESD ESF1 ESPL1 ESPN ESPNL ESPNP ESR2 ESRG ESRP1 ESRP2 ESRRA ESRRG ESS2 ESX1 ESYT1 ESYT2
ESYT3 ETAA1 ETF1 ETFA ETFB ETFBKMT ETFDH ETFRF1 ETHE1 ETNK1 ETNK2 ETNPPL ETS2 ETV1 ETV2 ETV3 ETV4 ETV5 ETV6 ETV7 EVA1B EVA1C EVC EVC2 EVI2A
EVI2B EVI5 EVX1 EVX2 EWSAT1 EWSR1 EXD1 EXD2 EXD3 EXO1 EXO5 EXOC1 EXOC2 EXOC3 EXOC3-AS1 EXOC3L1 EXOC3L4 EXOC4 EXOC5 EXOC6 EXOC6B EXOC7 EXOC8 EXOG EXOSC1
EXOSC10 EXOSC2 EXOSC3 EXOSC4 EXOSC5 EXOSC6 EXOSC7 EXOSC8 EXOSC9 EXPH5 EXT1 EXT2 EXTL1 EXTL2 EXTL3 EYA1 EYA2 EYA3 EYA4 EZH1 EZH2 EZR F10 F11 F11R
F13A1 F2 F2R F2RL1 F2RL2 F2RL3 F3 F5 F7 F8 F8A1 F8A2 FA2H FAAH FAAH2 FAAP100 FAAP20 FAAP24 FABP1 FABP12 FABP3 FABP5 FABP5P3 FABP6 FABP7
FADD FADS1 FADS2 FADS3 FAF1 FAF2 FAH FAHD1 FAHD2A FAIM FAIM2 FAM107A FAM110A FAM110B FAM110C FAM110D FAM111A FAM111B FAM114A1 FAM114A2 FAM117A FAM117B FAM120A FAM120A2P FAM120AOS
FAM120B FAM120C FAM124A FAM124B FAM131B FAM131C FAM133A FAM133B FAM135A FAM135B FAM138E FAM13A FAM13A-AS1 FAM13B FAM13C FAM149A FAM149B1 FAM151B FAM156A FAM161A FAM161B FAM162A FAM162B FAM163A FAM163B
FAM167A FAM167B FAM168A FAM168B FAM169A FAM171A1 FAM171A2 FAM171B FAM174A FAM174B FAM174C FAM177A1 FAM177B FAM178B FAM180A FAM181B FAM184A FAM184B FAM185A FAM193A FAM193B FAM194C FAM199X FAM201A FAM204A
FAM20A FAM20B FAM20C FAM215A FAM216A FAM216B FAM217A FAM217B FAM218A FAM219A FAM219B FAM220A FAM221A FAM221B FAM222A FAM222B FAM225A FAM225B FAM227A FAM227B FAM228A FAM229B FAM234A FAM234B FAM238A
FAM241A FAM241B FAM24A FAM24B FAM24B-CUZD1 FAM27C FAM32A FAM3A FAM3B FAM3C FAM43A FAM43B FAM47E FAM47E-STBD1 FAM50A FAM50B FAM53A FAM53B FAM53C FAM66B FAM76A FAM76B FAM78A FAM78B FAM81A
FAM81B FAM86B2 FAM86C1P FAM86C2P FAM86DP FAM86EP FAM86HP FAM89A FAM89B FAM8A1 FAM91A1 FAN1 FANCA FANCB FANCC FANCD2 FANCE FANCF FANCG FANCI FANCL FANCM FANK1 FAR1 FARP1
FARP2 FARS2 FARSA FARSB FAS FAS-AS1 FASLG FASN FASTK FASTKD1 FASTKD2 FASTKD3 FASTKD5 FAT1 FAT4 FATE1 FAU FAXC FAXDC2 FBF1 FBH1 FBL FBLIM1 FBLL1 FBLN1
FBLN2 FBLN5 FBLN7 FBN1 FBN2 FBN3 FBP1 FBP2 FBRS FBRSL1 FBXL12 FBXL13 FBXL14 FBXL15 FBXL16 FBXL17 FBXL18 FBXL19 FBXL19-AS1 FBXL2 FBXL20 FBXL21P FBXL22 FBXL3 FBXL4
FBXL5 FBXL6 FBXL7 FBXL8 FBXL9P FBXO10 FBXO11 FBXO15 FBXO16 FBXO17 FBXO2 FBXO21 FBXO22 FBXO22-AS1 FBXO24 FBXO27 FBXO28 FBXO3 FBXO30 FBXO31 FBXO32 FBXO33 FBXO34 FBXO36 FBXO38 FBXO39
FBXO4 FBXO40 FBXO41 FBXO42 FBXO43 FBXO44 FBXO45 FBXO46 FBXO47 FBXO48 FBXO5 FBXO6 FBXO7 FBXO8 FBXO9 FBXW11 FBXW12 FBXW2 FBXW4 FBXW4P1 FBXW5 FBXW7 FBXW8 FBXW9 FCAMR
FCER1G FCER2 FCF1 FCGR2A FCGR3A FCGRT FCHO1 FCHO2 FCHSD1 FCHSD2 FCMR FCRL1 FCRL4 FCRLA FCRLB FCSK FDFT1 FDPS FDX1 FDX2 FDXACB1 FDXR FECH FEM1A FEM1B
FEM1C FEN1 FER FER1L5 FER1L6-AS1 FERD3L FERMT1 FERMT2 FERMT3 FERRY3 FES FEV FEZ1 FEZ2 FEZF1 FEZF2 FFAR1 FFAR4 FGA FGD1 FGD2 FGD3 FGD4 FGD5 FGD6
FGF1 FGF10 FGF11 FGF12 FGF13 FGF14 FGF14-IT1 FGF17 FGF18 FGF19 FGF2 FGF20 FGF21 FGF22 FGF23 FGF3 FGF4 FGF5 FGF7 FGF8 FGF9 FGFBP2 FGFBP3 FGFR1 FGFR1OP2
FGFR2 FGFR3 FGFR4 FGFRL1 FGG FGGY FGL2 FGR FH FHAD1 FHDC1 FHIP1A FHIP1B FHIP2A FHIP2B FHIT FHL1 FHL3 FHOD1 FHOD3 FIBCD1 FIBIN FIBP FICD FIG4
FIGLA FIGN FIGNL1 FIGNL2 FILIP1 FIP1L1 FIRRM FIS1 FITM1 FITM2 FIZ1 FJX1 FKBP10 FKBP11 FKBP14 FKBP15 FKBP1A FKBP1A-SDCBP2 FKBP1B FKBP2 FKBP3 FKBP4 FKBP5 FKBP7 FKBP8
FKBP9 FKBPL FKRP FKSG29 FKTN FLAD1 FLCN FLI1 FLII FLJ12825 FLJ13224 FLJ16779 FLJ21408 FLJ22184 FLJ30679 FLJ33534 FLJ36000 FLJ36777 FLJ37035 FLJ41941 FLJ42351 FLJ42393 FLJ44511 FLJ45079 FLJ45513
FLJ46066 FLNA FLNB FLNC FLOT1 FLOT2 FLRT2 FLRT3 FLT1 FLT3 FLT3LG FLT4 FLVCR1 FLVCR1-DT FLVCR2 FLYWCH1 FLYWCH2 FMC1 FMN1 FMN2 FMNL1 FMNL2 FMNL3 FMO1 FMO4
FMO5 FMO6P FMR1 FMR1-AS1 FN1 FN3K FN3KRP FNBP1 FNBP1L FNBP4 FNDC1 FNDC11 FNDC3A FNDC3B FNDC4 FNDC5 FNDC8 FNIP1 FNIP2 FNTA FNTB FOCAD FOLR2 FOS FOSB
FOSL1 FOSL2 FOXA1 FOXA2 FOXA3 FOXB1 FOXB2 FOXC2 FOXD1 FOXD2 FOXD3 FOXD4 FOXE1 FOXE3 FOXF2 FOXG1 FOXH1 FOXI2 FOXI3 FOXJ1 FOXJ2 FOXJ3 FOXK1 FOXK2 FOXL1
FOXL2 FOXL2NB FOXM1 FOXN1 FOXN2 FOXN3 FOXN4 FOXO1 FOXO3 FOXO4 FOXP1 FOXP2 FOXP3 FOXP4 FOXQ1 FOXR1 FOXRED1 FOXRED2 FOXS1 FPGS FPGT FPGT-TNNI3K FPR3 FRA10AC1 FRAS1
FRAT1 FRAT2 FREM1 FREM2 FREM3 FRG1 FRG1BP FRG2C FRK FRMD3 FRMD4A FRMD4B FRMD5 FRMD6 FRMD6-AS1 FRMD8 FRMPD1 FRMPD4 FRRS1 FRRS1L FRS2 FRS3 FRY FRYL FRZB
FSAF1 FSBP FSCN1 FSD1L FSD2 FSHR FSIP1 FSIP2 FST FSTL1 FSTL3 FSTL4 FSTL5 FTCD FTCDNL1 FTH1 FTHL17 FTL FTO FTSJ1 FTSJ3 FTX FUBP1 FUBP3 FUCA1
FUCA2 FUNDC1 FUNDC2 FUOM FURIN FUS FUT1 FUT2 FUT4 FUT8 FUT9 FUZ FXN FXR1 FXR2 FXYD1 FXYD2 FXYD3 FXYD5 FXYD6 FXYD6-FXYD2 FXYD7 FYB2 FYCO1 FYN
FYTTD1 FZD1 FZD10 FZD2 FZD3 FZD4 FZD5 FZD6 FZD7 FZD8 FZD9 FZR1 G0S2 G2E3 G3BP1 G3BP2 G6PC2 G6PC3 G6PD GAA GAB1 GAB2 GAB3 GAB4 GABARAP
GABARAPL1 GABARAPL2 GABARAPL3 GABBR2 GABPA GABPB1 GABPB1-IT1 GABPB2 GABRA1 GABRA2 GABRA3 GABRA4 GABRA5 GABRB1 GABRB2 GABRB3 GABRD GABRE GABRG1 GABRG2 GABRG3 GABRP GABRQ GAD1 GAD2
GADD45A GADD45B GADD45G GADD45GIP1 GADL1 GAK GAL GAL3ST1 GAL3ST2 GAL3ST3 GAL3ST4 GALC GALE GALK1 GALK2 GALM GALNS GALNT1 GALNT10 GALNT11 GALNT12 GALNT13 GALNT15 GALNT18 GALNT2
GALNT3 GALNT4 GALNT5 GALNT6 GALNT7 GALNT8 GALNT9 GALNTL5 GALNTL6 GALR1 GALR2 GALR3 GALT GAMT GAN GANAB GANC GAP43 GAPDH GAPDHS GAPT GAPVD1 GAR1 GAREM1 GAREM2
GARIN1A GARIN1B GARIN4 GARIN5A GARRE1 GARS1 GART GAS1 GAS2 GAS2L1 GAS2L3 GAS5 GAS6 GAS7 GASK1A GASK1B GATA1 GATA4 GATA5 GATA6 GATAD1 GATAD2A GATAD2B GATB GATC
GATD3 GATM GBA1 GBA1LP GBA2 GBE1 GBF1 GBGT1 GBP2 GBP3 GBP4 GBP5 GBP6 GBX1 GBX2 GCA GCAT GCC1 GCC2 GCDH GCFC2 GCG GCH1 GCHFR GCKR
GCLC GCLM GCM2 GCN1 GCNA GCNT1 GCNT2 GCOM1 GCSAM GCSH GDA GDAP1 GDAP1L1 GDAP2 GDE1 GDF1 GDF10 GDF11 GDF15 GDF2 GDF3 GDF6 GDF7 GDF9 GDI1
GDI2 GDNF GDPD1 GDPD2 GDPD3 GDPD4 GDPD5 GDPGP1 GEM GEMIN2 GEMIN4 GEMIN5 GEMIN6 GEMIN7 GEMIN8 GEMIN8P4 GEN1 GET3 GET4 GFAP GFER GFI1 GFI1B GFM1 GFM2
GFOD1 GFOD2 GFPT1 GFPT2 GFRA1 GFRA2 GFRA3 GGA1 GGA2 GGA3 GGACT GGCT GGCX GGH GGN GGNBP2 GGPS1 GGT7 GGTA1P GH1 GH2 GHDC GHITM GHR GHRH
GHRL GHRLOS GHSR GID4 GID8 GIGYF1 GIGYF2 GIMAP1 GIMAP1-GIMAP5 GIMAP2 GIMAP3P GIMAP4 GIMAP5 GIMAP6 GIMAP7 GIN1 GINM1 GINS1 GINS2 GINS3 GINS4 GIPC1 GIPC2 GIPC3 GIPR
GIT1 GIT2 GJA1 GJA10 GJA3 GJA5 GJA9 GJA9-MYCBP GJB2 GJB4 GJB5 GJB6 GJC1 GJC3 GJD2 GJD3 GK GK5 GKAP1 GKN2 GLA GLB1 GLB1L GLB1L2 GLB1L3
GLCCI1 GLCE GLDC GLDN GLE1 GLG1 GLI1 GLI3 GLI4 GLIPR1 GLIPR1L1 GLIPR1L2 GLIPR2 GLIS2 GLIS3 GLIS3-AS1 GLMN GLMP GLO1 GLOD4 GLOD5 GLP1R GLRA1 GLRA3 GLRA4
GLRB GLRX GLRX2 GLRX3 GLRX5 GLS GLS2 GLT1D1 GLT8D1 GLT8D2 GLTP GLTPD2 GLUD1 GLUD2 GLUL GLYATL1 GLYCAM1 GLYCTK GLYR1 GM2A GMCL1 GMDS GMEB1 GMEB2 GMFB
GMFG GMIP GML GMNC GMNN GMPPA GMPPB GMPR GMPR2 GMPS GNA11 GNA12 GNA13 GNA14 GNA15 GNAI1 GNAI2 GNAI3 GNAL GNAO1 GNAO1-AS1 GNAQ GNAS GNAS-AS1 GNAT2
GNAZ GNB1 GNB1L GNB2 GNB4 GNB5 GNE GNG10 GNG11 GNG12 GNG13 GNG2 GNG3 GNG4 GNG5 GNG7 GNG8 GNGT2 GNL2 GNL3 GNL3L GNLY GNMT GNPAT GNPDA1
GNPDA2 GNPNAT1 GNPTAB GNPTG GNRH2 GNRHR GNRHR2 GNS GOLGA1 GOLGA2 GOLGA2P5 GOLGA3 GOLGA4 GOLGA5 GOLGA7 GOLGA7B GOLGA8A GOLGA8B GOLGB1 GOLIM4 GOLM1 GOLM2 GOLPH3 GOLPH3L GOLT1A
GOLT1B GON4L GON7 GOPC GORAB GORASP1 GORASP2 GOSR1 GOSR2 GOT1 GOT1L1 GOT2 GP1BA GP1BB GP5 GP6 GP9 GPAA1 GPALPP1 GPAM GPAT3 GPAT4 GPATCH1 GPATCH11 GPATCH2
GPATCH2L GPATCH3 GPATCH4 GPATCH8 GPBAR1 GPBP1 GPBP1L1 GPC1 GPC2 GPC3 GPC4 GPC5 GPC6 GPCPD1 GPD1L GPD2 GPER1 GPHA2 GPHN GPHRA GPHRB GPI GPKOW GPLD1 GPM6A
GPM6B GPN1 GPN2 GPN3 GPNMB GPR101 GPR107 GPR108 GPR119 GPR12 GPR132 GPR135 GPR137 GPR137B GPR137C GPR143 GPR146 GPR148 GPR149 GPR15 GPR150 GPR151 GPR152 GPR153 GPR155
GPR157 GPR158 GPR15LG GPR160 GPR161 GPR162 GPR17 GPR171 GPR173 GPR174 GPR176 GPR18 GPR180 GPR183 GPR19 GPR22 GPR26 GPR27 GPR3 GPR34 GPR37 GPR37L1 GPR39 GPR45 GPR50
GPR55 GPR6 GPR62 GPR63 GPR65 GPR68 GPR75 GPR75-ASB3 GPR78 GPR82 GPR83 GPR85 GPR87 GPR88 GPRASP1 GPRASP2 GPRASP3 GPRC5A GPRC5B GPRC5C GPRIN1 GPRIN2 GPRIN3 GPS2 GPSM1
GPSM2 GPT2 GPX1 GPX2 GPX3 GPX4 GPX5 GPX6 GPX7 GPX8 GRAMD1A GRAMD1C GRAMD2A GRAMD4 GRAP2 GRB10 GRB14 GRB2 GRB7 GREB1 GREM1 GREM2 GREP1 GRHL1 GRHL2
GRHPR GRIA1 GRIA2 GRIA3 GRIA4 GRID1 GRID2 GRIK1 GRIK1-AS1 GRIK1-AS2 GRIK3 GRIK5 GRIN1 GRIN2A GRIN2B GRIN2C GRIN2D GRIN3A GRIN3B GRINA GRIP1 GRIP2 GRIPAP1 GRK2 GRK3
GRK4 GRK5 GRK6 GRK7 GRM1 GRM2 GRM3 GRM6 GRM7 GRM8 GRN GRP GRPEL1 GRPEL2 GRPR GRSF1 GRTP1 GRWD1 GRXCR1 GSAP GSC GSC2 GSDMA GSDMD GSDME
GSE1 GSG1 GSG1L GSK3A GSK3B GSN GSPT1 GSPT2 GSR GSS GSTA4 GSTCD GSTK1 GSTM2 GSTM3 GSTM4 GSTM5 GSTO1 GSTO2 GSTP1 GSTT1 GSTT2 GSTZ1 GSX1 GSX2
